Gene group: Cytosolic glutamine transfer rnas (TRNA-C-GLN)
Species: Drosophila melanogaster
Database: FlyBase gene groups
Identifier: FBgg0000398
Parent terms: subgroup of Cytosolic transfer rnas (TRNA-C)
Child terms with annotated genes: Cytosolic glutamine-ctg transfer rnas (TRNA-C-GLN-CTG) (8); Cytosolic glutamine-ttg transfer rnas (TRNA-C-GLN-TTG) (4)

Cytosolic glutamine-ctg transfer rnas (TRNA-C-GLN-CTG) (8):
tRNA:Gln-CTG-1-1, tRNA:Gln-CTG-2-1, tRNA:Gln-CTG-2-2, tRNA:Gln-CTG-2-3, tRNA:Gln-CTG-2-4, tRNA:Gln-CTG-2-5, tRNA:Gln-CTG-3-1, tRNA:Gln-CTG-4-1

Cytosolic glutamine-ttg transfer rnas (TRNA-C-GLN-TTG) (4):
- tRNA:Gln-TTG-1-2 (transfer RNA:Glutamine-TTG 1-2)
- tRNA:Gln-TTG-1-1 (transfer RNA:Glutamine-TTG 1-1)
- tRNA:Gln-TTG-2-1 (transfer RNA:Glutamine-TTG 2-1)
- tRNA:Gln-TTG-1-3 (transfer RNA:Glutamine-TTG 1-3)
